Organism: Mus musculus
Source: Gene Ontology annotations
Aspect: biological process
Evidence codes: ISO sequence orthology

Genes annotated directly (1):
- Dpyd (dihydropyrimidine dehydrogenase): involved in, ISO

GO term: thymidine catabolic process
The chemical reactions and pathways resulting in the breakdown of thymidine, deoxyribosylthymine thymine 2-deoxyriboside, a deoxynucleoside very widely distributed but occurring almost entirely as phosphoric esters in deoxynucleotides and deoxyribonucleic acid, DNA.
Identifier: GO:0006214
Synonyms: deoxyribosylthymine catabolic process; deoxyribosylthymine catabolism; thymidine breakdown; thymidine catabolism; thymidine degradation
Parent terms: is a thymidine metabolic process; is a pyrimidine deoxyribonucleoside catabolic process
